Organism: Homo sapiens
Source: Harmonizome dataset GO Biological Process Annotations 2023
Set type: biological process
Association: gene-biological process associations from curated gene annotations
Measurement: association by literature curation

Genes (35):
ACVRL1, ADIPOQ, ANKRD1, ATM, BMPR2, CDKN1A, DACH1, FGF2, FGFR4, GDF2, HGF, HMBOX1, ING4, ING5, JADE1, JADE2, JADE3, KAT7, MEAF6, NABP2, NIBAN2, PARP4, PDGFA, PDGFB, PDGFRB,
PINX1, POT1, PRKD2, RGCC, SMG5, SMG6, SMOC2, TERF2, TNKS, TOM1L1

Set: regulation of DNA biosynthetic process
Any process that modulates the frequency, rate or extent of DNA biosynthetic process. (Gene Ontology, GO_2000278)
Link: http://amigo.geneontology.org/amigo/term/GO_2000278
